Organism: Homo sapiens
Source: Harmonizome dataset HPO Gene-Disease Associations
Set type: phenotype
Association: gene-phenotype associations by mapping disease genes to disease phenotypes
Measurement: association by data aggregation

Genes (34):
- ADA (adenosine deaminase)
- AK2 (adenylate kinase 2)
- ATM (ATM serine/threonine kinase)
- CCBE1 (collagen and calcium binding EGF domains 1)
- CD19 (CD19 molecule)
- CD3D (CD3 delta subunit of T-cell receptor complex)
- CD3E (CD3 epsilon subunit of T-cell receptor complex)
- CD81 (CD81 molecule)
- CHD7 (chromodomain helicase DNA binding protein 7)
- CORO1A (coronin 1A)
- CR2 (complement C3d receptor 2)
- DNMT3B (DNA methyltransferase 3 beta)
- FAT4 (FAT atypical cadherin 4)
- G6PC3 (glucose-6-phosphatase catalytic subunit 3)
- ICOS (inducible T cell costimulator)
- LRBA (LPS responsive beige-like anchor protein)
- MS4A1 (membrane spanning 4-domains A1)
- NFKB2 (nuclear factor kappa B subunit 2)
- NHEJ1 (non-homologous end joining factor 1)
- PGM3 (phosphoglucomutase 3)
- PNP (purine nucleoside phosphorylase)
- PRKCD (protein kinase C delta)
- RMRP (RNA component of mitochondrial RNA processing endoribonuclease)
- SEMA3E (semaphorin 3E)
- SMARCAL1 (SNF2 related chromatin remodeling annealing helicase 1)
- STK4 (serine/threonine kinase 4)
- TCN2 (transcobalamin 2)
- TERC (telomerase RNA component)
- TNFRSF13B (TNF receptor superfamily member 13B)
- TNFRSF13C (TNF receptor superfamily member 13C)
- TNFSF12 (TNF superfamily member 12)
- UNC119 (unc-119 lipid binding chaperone)
- WAS (WASP actin nucleation promoting factor)
- ZBTB24 (zinc finger and BTB domain containing 24)

Gene list: lymphopenia
A leukopenia that is the condition of having an abnormally low level of lymphocytes in the blood. (Human Disease Ontology, DOID_614)
Link: http://compbio.charite.de/hpoweb/showterm?id=HP:0001888
